Organism: Homo sapiens
Source: Harmonizome dataset HMDB Metabolites of Enzymes
Set type: metabolite
Association: protein-metabolite associations by manual literature curation
Measurement: association by literature curation

Genes (34):
APOA1, APOA4, APOA5, APOB, APOC3, APOE, CD36, CEL, CES1, CETP, CPT1A, CPT1B, CPT2, DGAT1, DGAT2, LIPA, LIPC, LIPE, LIPF, LIPG, LPL, MGLL, MOGAT1, MOGAT2, MOGAT3,
MTTP, P4HB, PLB1, PNLIP, PNLIPRP1, PNLIPRP2, PNPLA3, PNPLA4, SLC27A1

Gene set: TG(22:0/18:4(6Z,9Z,12Z,15Z)/22:5(7Z,10Z,13Z,16Z,19Z))
Link: http://www.hmdb.ca/metabolites/HMDB46878
